Compound: PD178064
Species: Homo sapiens
Database: Probes & Drugs

Targets (4):
- CA1 (carbonic anhydrase 1): biochemical pActivity 6.56
- CA2 (carbonic anhydrase 2): biochemical pActivity 7.01
- CA5A (carbonic anhydrase 5A): biochemical pActivity 6.01
- CA9 (carbonic anhydrase 9): biochemical pActivity 5.11
